microRNA set: FAM120AOS
Species: Homo sapiens
Database: miEAA, NPInter mature

microRNAs (69):
hsa-miR-520a-3p, hsa-miR-139-3p, hsa-miR-223-3p, hsa-miR-4644, hsa-miR-6835-3p, hsa-miR-1297, hsa-miR-452-3p, hsa-miR-130a-3p, hsa-miR-629-3p, hsa-miR-5590-3p, hsa-miR-127-5p, hsa-miR-877-3p, hsa-miR-491-3p, hsa-miR-20b-3p, hsa-miR-365b-3p, hsa-miR-26b-3p, hsa-miR-582-3p, hsa-miR-1224-3p, hsa-miR-29b-2-5p, hsa-miR-6893-3p, hsa-miR-214-5p, hsa-miR-106b-3p, hsa-miR-365a-3p, hsa-miR-506-3p, hsa-miR-93-3p,
hsa-miR-340-5p, hsa-miR-106a-3p, hsa-miR-367-3p, hsa-miR-4290, hsa-miR-26a-2-3p, hsa-miR-6884-5p, hsa-miR-485-3p, hsa-miR-146a-3p, hsa-miR-181b-3p, hsa-miR-338-3p, hsa-miR-142-3p, hsa-miR-412-3p, hsa-miR-153-3p, hsa-miR-376c-3p, hsa-miR-129-2-3p, hsa-miR-3145-3p, hsa-miR-942-5p, hsa-miR-1251-5p, hsa-miR-324-3p, hsa-miR-654-3p, hsa-miR-432-3p, hsa-miR-519d-3p, hsa-miR-943, hsa-miR-7153-5p, hsa-miR-2276-3p,
hsa-miR-382-5p, hsa-miR-146b-5p, hsa-miR-186-3p, hsa-miR-296-3p, hsa-miR-1236-3p, hsa-miR-326, hsa-miR-613, hsa-miR-23c, hsa-miR-29a-3p, hsa-miR-31-3p, hsa-miR-23b-3p, hsa-miR-103a-2-5p, hsa-miR-29c-3p, hsa-miR-548l, hsa-miR-218-1-3p, hsa-miR-370-3p, hsa-miR-299-3p, hsa-miR-330-3p, hsa-miR-526b-3p
